Organism: Mus musculus
Source: miEAA, NPInter mature

microRNAs (11):
mmu-miR-137-3p mmu-miR-148a-3p mmu-miR-1898 mmu-miR-1938 mmu-miR-27a-3p mmu-miR-27b-3p mmu-miR-380-3p mmu-miR-574-3p mmu-miR-669h-3p mmu-miR-669k-3p mmu-miR-690

microRNA set: Cyp1b1
